nitrate:proton symporter activity
Arabidopsis thaliana, Gene Ontology annotations

Enables the transfer of a solute or solutes from one side of a membrane to the other according to the reaction: nitrate(out) + H+(out) = nitrate(in) + H+(in).

Identifier: GO:0009671
Synonyms: nitrate(chlorate):hydrogen symporter activity; nitrate(chlorate):proton symporter activity; nitrate:hydrogen symporter activity
Parent terms: is a solute:proton symporter activity; is a high-affinity secondary active nitrite transmembrane transporter activity
Aspect: molecular function
Evidence codes: IBA biological aspect of ancestor; IDA direct assay

Genes annotated directly (2):
- CLC-A (chloride channel A): enables, IBA
- CLC-B (chloride channel B): enables, IDA PMID:20430762; IBA
